# spindle

Organism: Homo sapiens
Source: Harmonizome dataset Phosphosite Textmining Biological Term Annotations
Set type: biological term
Association: protein-biological term associations by occurrence of biological term in abstracts of publications describing phosphosite on protein
Measurement: association by text-mining

The array of microtubules and associated molecules that forms between opposite poles of a eukaryotic cell during mitosis or meiosis and serves to move the duplicated chromosomes apart. (Gene Ontology, GO_0005819)

Genes (152):
DYNC1LI1, MAPK9, CUEDC2, HDAC5, VHL, PLEKHG6, MAPRE3, KIF23, TPT1, DNM2, CDCA8, DYNLL1, FOXM1, TP73, NEK6, CDCA5, ESPL1, CDC25B, KIZ, LDLRAP1, CDC20, CDK2, H3C1, SHCBP1, NUSAP1,
MAPK14, PRKAA1, BUB1, PRC1, PBK, MAPT, AXIN1, CFL1, MAP2K6, MAD1L1, MTOR, SMAD2, PAK1, ERCC6L, RAN, TEX14, PRKD1, CEP250, SVIL, AURKA, JUN, KIF11, PCNT, CDC6, RASSF1,
STK38, MAD2L1, NEDD1, PTK2, CENPU, PLK4, AKT1, HTT, DCTN1, CLASP2, BUB3, CCNB1, ATM, NEK2, RPS6, MAPK3, LATS1, ATF2, HSF1, CDK1, DCTN6, SMC1A, PSRC1, AURKC, STMN1,
NEK9, HAUS8, CC2D1A, CNTROB, DSN1, WWC1, FADD, GPSM2, XPO1, DLG1, PLK1, STIM1, PPP1R12A, H3-3B, NINL, CETN2, H2AX, DIAPH2, TNKS, APC, RANGAP1, PRKD3, ELK1, LATS2, INCENP,
MOS, BRAF, SGO1, CDCA2, PPP1CA, CENPT, NDE1, ZWINT, MYBBP1A, CDK11B, EPB41, TACC3, TBCB, BLM, ANXA2, BORA, ECT2, RCC1, BUB1B, DAB2, H2AC13, RAF1, H3-3A, CDC25C, BIRC5,
STK3, SPAG5, DVL2, SDC4, TTK, CHEK1, TOPORS, AURKB, PRKDC, CKAP2, TP53, MYL12B, KIF22, MAPK1, NPM1, SPIN1, CENPA, TLX1, MCM2, MAPK8, KIF2C, NDEL1, RACGAP1, MAP9, NDC80,
NUMA1, CHEK2
